NAD+-protein-serine ADP-ribosyltransferase activity
Drosophila melanogaster, Gene Ontology annotations

Catalysis of the reaction: L-seryl-[protein] + NAD+ = H+ + nicotinamide + O-(ADP-D-ribosyl)-L-seryl-[protein].

Identifier: GO:0140805
Parent terms: is a NAD+-protein mono-ADP-ribosyltransferase activity
Aspect: molecular function
Evidence codes: IDA direct assay; IEA electronic annotation

Genes annotated directly (1):
- Parp1 (Poly-(ADP-ribose) polymerase 1): enables, IDA (has input Parp1; has input DNAlig1; has input FB:FBgn0001195; has input FB:FBgn0001199; part of DNA damage response) PMID:37268618; IEA
